GO term: Golgi trans cisterna
Species: Dictyostelium discoideum
Database: Gene Ontology annotations
Description: The Golgi cisterna farthest from the endoplasmic reticulum; the final processing compartment through which proteins pass before exiting the Golgi apparatus; the compartment in which N-linked protein glycosylation is completed.
Identifier: GO:0000138
Parent terms: is a Golgi cisterna
Aspect: cellular component
Evidence codes: IBA biological aspect of ancestor; ISS sequence or structural similarity

Genes annotated directly (2):
- DDB_G0288009 (UPF0663 family protein): is active in, IBA
- yipf6 (Yip1 domain-containing protein): located in, ISS
